Gene list: ascorbic
Species: Homo sapiens
Database: Harmonizome dataset GeneRIF Biological Term Annotations
Set type: biological term
Association: gene-biological term associations from literature-supported statements describing functions of genes
Measurement: association by literature curation

Genes (20):
AGTR1 GSTM1 GSTO1 GSTP1 GSTT1 HYAL1 MAPK3 MLH1 PMP22 POU5F1 RAC1 SHH SLC23A1 SLC23A2 SOX2 SP1 SP3 SP4 TP73 VEGFA
